Organism: Bos taurus
Source: Gene Ontology annotations
Aspect: molecular function
Evidence codes: IEA electronic annotation

Genes annotated directly (1):
- SLC13A5 (solute carrier family 13 member 5): enables, IEA

Further genes annotated to more specific terms (2):
SLC13A2, SLC25A1

GO term: tricarboxylic acid transmembrane transporter activity
Enables the transfer of tricarboxylic acids from one side of a membrane to the other. Tricarboxylic acid are organic acids with three COOH groups.
Identifier: GO:0015142
Parent terms: is a carboxylic acid transmembrane transporter activity
Child terms with annotated genes: tricarboxylate secondary active transmembrane transporter activity (1); citrate transmembrane transporter activity (3)
